# organelle envelope

Organism: Homo sapiens
Source: Harmonizome dataset COMPARTMENTS Experimental Protein Localization Evidence Scores
Set type: cellular component
Association: protein-cellular component associations by integrating evidence from experimental studies
Measurement: association by data aggregation

A double membrane structure enclosing an organelle, including two lipid bilayers and the region between them. In some cases, an organelle envelope may have more than two membranes. (Gene Ontology, GO_0031967)

Genes (190):
TMPO, TPR, LMNB1, EMD, PCM1, RNF6, NUP153, PALB2, RAB29, SUN2, BKGD, TOR1AIP1, PCSK7, SYNE2, NUP35, SENP1, NLRP10, DHRS4, SLC2A13, TOR1A, KIAA0930, RPS6KA2, ZNF487, ZNF484, SDCBP,
ZBTB41, SLC16A3, LCORL, PROCA1, RNF5, TCHHL1, LBR, CORO1C, GPR183, GTPBP4, SLC39A10, RETREG3, FAM169A, NOPCHAP1, TRIB3, POFUT4, ANKRD45, DHX37, CAPG, ERC1, CCDC34, TBC1D22B, COPZ1, LEMD2, CMSS1,
DGKH, CSKMT, CENPT, NDUFB4, TNKS, FZR1, SAMD15, PGRMC2, STPG1, EOGT, RECQL5, CDS1, CCDC125, CREB3L4, TSPO, ARHGAP10, ZNF124, BMPR1B, ZNF521, CADM4, ZMYM2, BCO2, CYB5D2, PRPF38A, SNUPN,
INTS14, RB1CC1, MIB1, EIF2B4, ZNF749, ZBTB4, NEK1, POM121C, NUP50, TXNDC9, THAP7, ATE1, ZNF329, DNAJC2, SUMO1, RBMX2, ULBP3, DAO, CRAT, TMEM97, TENT4A, ARFGAP1, RNF157, KPNB1, TET1,
RFX7, UGT8, TMEM205, AHCTF1, MRPS14, MRPS15, HSD17B1, WDR3, KIF3C, RABAC1, C5orf22, MKRN1, CUEDC2, CERS2, TRAPPC11, AAAS, SYNE1, TBC1D19, CNKSR3, GCH1, METRN, ZC3HC1, NUP155, CCDC77, NSD2,
APEH, MARK3, ZNF213, HFE, FAM76B, DKK1, CCDC71, BRIP1, NHSL3, NUP62, GPN3, EPCAM, EPGN, SLC75A1, C2orf42, PROS1, PHF20, YBX1, AEN, EVI2B, AMPD3, ANXA5, ANXA1, DNAJB9, DNAJB2,
RCC1, ARL6IP6, CEP170, PUM2, TMX4, IL33, HSD17B10, XPO1, BRAP, PSAT1, ABHD18, C2CD2L, ZNF407, CDC14B, IL18BP, CKAP2L, CASC3, ZBTB1, MSTO1, NAV3, KRTAP25-1, SIPA1L3, MRPS23, TMEM109, NANP,
PALM3, KIAA1549, AKIRIN1, ARFGEF2, RAP1GAP2, TNRC18, BLTP3A, STARD13, ARMCX6, CEP70, IPO5, AK9, ANKRD37, MRTO4, BRDT
